Gene set: PMC7884048-ACEL-20-e13302-s008.xlsx-TableS2d - TF DOWN-Unnamed 6
Species: Homo sapiens
Database: Enrichr library Rummagene signatures
Study: PMC7884048
Set type: gene sets mined from supplementary tables of open-access papers
Resource: https://rummagene.com/

Labelled down (11):
- SREBF2 (sterol regulatory element binding transcription factor 2)
- ELL2 (elongation factor for RNA polymerase II 2)
- IKZF3 (IKAROS family zinc finger 3)
- ERG (ETS transcription factor ERG)
- NCOA2 (nuclear receptor coactivator 2)
- HNF4A (hepatocyte nuclear factor 4 alpha)
- STAT5B (signal transducer and activator of transcription 5B)
- HNF1A (HNF1 homeobox A)
- SREBF1 (sterol regulatory element binding transcription factor 1)
- IKZF1 (IKAROS family zinc finger 1)
- PPARGC1A (PPARG coactivator 1 alpha)
